Organism: Homo sapiens
Source: ChEA3 tissue library, breast
Content: genes co-expressed with the factor in samples of this tissue

Co-expressed genes (300):
METAP2, FAM133DP, WBP4, ING2, RTF1, PIN4, CATSPERH, CWC15, MESD, UQCC5, TMEM223, POLR3GL, ATP6V1E2, CWF19L2, CNNM2, RPL37A, RP11-290O12.1, RP11-324H7.1, HMGB1P3, EME1, LSMEM2, FRG1BP, CCDC34, SNRNP27, LCMT2,
GTF2IRD1P1, TTC1, VDAC1P8, NEUROD1, MRPS31, RP11-484L7.1, TIMM8B, HMGB1P21, TBCA, LYAR, RP11-354K4.1, PLEKHA3, RP11-631M6.2, LRRC69, CIRSR, CHRNE, AP4M1, EIF2S2, FRG1, EIF5B, CCDC25, SNRPB2, TOMM7, PPIG, SLU7,
ANKRD20A1, MAFF, SYF2, URAHP, RIOK1, SLITRK5, RHOQP1, PWP1, C1orf35, RPLP1, AC133965.1, RPS26, ZNF502, GPANK1, PALS2, PTGDR2, ANKRD20A4P, MRGBP, DDX46, KNOP1, MOSMO, TMEM258, EIF3J, PLD4, DDX27,
GOLGA6L10, BRD7, BEX5, TAOK3, UQCC3, DLEC1, UPF3B, SNRPF, UPF3AP2, SRP19, LENG1, CBX3, PDCD7, NACA4P, FMC1, DYNC2I1, XAGE1B, NUDCD2, SNRPG, TBC1D3I, CLSPN, PAFAH1B2, RP11-673C5.1, SREK1IP1, RPL31P11,
CORT, EIF5AL1, RP11-38O23.4, DND1, CHMP3, CCDC43, ESF1, RPL36A, RPSAP52, RPSAP48, CLDN22, RP1-272E8.1, CENPS, MPHOSPH8, RP4-814D15.2, ANAPC11, HMGN1P8, PHKG1, CTD-3199J23.6, RAB13, PTCD1, IL1RAPL1, CADM1, RP11-1060J15.5, P2RY11,
NRDE2, NUCLEOLINP1, MMP24, RPL31, DSN1, CTC-554D6.1, TMA7, RP11-179A10.2, NKAPD1, NABP1, CFDP1, UPF2, MPHOSPH10, DRC12, RBM25, GPATCH1, PRMT9, TCEAL9, SLC4A1, RSPH9, LARP7, RPL34, CHCHD1, ATAD3C, NBPF20,
GLTP, MEA1, DOC2A, UQCC2, DARS1, RPS6KA6, CTC-479C5.12, NAA35, SNRPD1, NSA2, RNASEH1, USP42, FGFBP3, SHOX, RNASEK-C17orf49, TOPORS, SLITRK2, NOL7, GTF2F2, PAEP, DKC1, ECE2, SOX11, HABP4, NDUFAF2,
RP11-454F8.2, NCALD, PHACTR1, RP11-560B16.5, MPHOSPH6, SPOUT1, RPL36AL, RPS15AP10, CWC27, NMT2, MCMDC2, SPOP, RDH11, PUS3, THG1L, GGNBP2, ARG2, GPATCH4, MRPL14, NEMF, FBXO33, LYRM2, RNASEH2C, LDHC, MXD3,
FIP1L1, FAM133A, RP11-810D13.1, RP11-8L18.2, RP11-542C16.2, SNW1, ISY1, ZCRB1, SS18L2, CTC-563A5.4, RP11-345J4.5, SCAPER, BARD1, MC5R, SMAGP, PPT2-EGFL8, ZFP91-CNTF, BTN3A2, CISD1, XXYLT1, CWC22, RPL38, IL19, RNF168, FDX2,
RBMX2, TTL, TVP23A, ZRSR2P1, C19orf18, XAGE1A, PPP2R3C, PSMA7, SNX21, AC009950.1, ATP5MJ, AC027612.6, CCDC15, MRPL48, SNRNP35, LDHAL6A, RP3-511B24.5, PAQR7, ZSWIM7, Z97634.3, DUXA, KGD4, BLOC1S2, TM4SF20, TMEM18,
NUFIP1, PRELID2, C3orf62, PTRHD1, INTS13, SMAP1, USP48, B3GNT4, UQCR10, SLIRP, BLACE, RP11-345K20.2, THAP3, XXBAC-BCX105D18.9, GKAP1, TMEM53, PSMG4, GDPGP1, CETN3, MRPS17, PRPF18, ZNF579, LARP1B, UQCR11, POFUT4,
PRPF38B, CRIPT, TAF10, ACOT13, UQCRB, GTF2H5, MMAB, PSMD7, DDTL, POLR2J, NMT1, RSRC1, NUDT17, UPF3AP3, ARL13B, NDUFA3, TMEM11, POU2F2, RP11-358L22.2, POLR2L, U47924.6, SMIM10L1, HMGN1P3, RAB27A, RWDD1

Transcription factor: TTF1 (transcription termination factor 1)
